Organism: Mus musculus (genes given as human orthologs)
Source: Harmonizome dataset Allen Brain Atlas Adult Mouse Brain Tissue Gene Expression Profiles
Set type: tissue
Association: gene-tissue associations by differential expression of gene across tissues
Measurement: gene expression by in situ hybridization

High expression (980):
ILDR1 ZNF580 SLC30A1 EIF3L SUSD5 MICALL2 STK33 RUMY1 DPYS NID1 DMRT3 HP GRP NOTCH3 TMEM216 ST3GAL6 NFYC NT5C2 ZC3H7B C15orf40 SLC22A8 DMRT1 ATP2C1 BCHE OR4D5
SNX4 NR2E3 IL2RA SERPINB13 MYL9 VSTM4 PHAF1 ATR INKA1 PTH2R ZNF35 BARX1 EGFL8 CKMT2 SEMA3D GGN ZNF691 TMEM240 CALCRL WNT3A FBXW5 LRRC19 MBTD1 MMS22L FAM180A
C1orf185 ELL3 GRPEL2 SLC38A11 GPR15 PDCD2L AP1M2 SYPL2 UNC45B NOP58 MFNG PHEX TTC21B DYNLT5 PRMT7 GBP6 ANGPTL3 ARSI SELENBP1 VPS18 OLFML3 HDAC2 DPY19L4 LOC102723899 HIPK4
EDN1 SPATA21 BNC2 SLC6A20 SLC16A3 CCR8 COP1 GATA6 PFN4 DCAF6 ADAMTSL1 BCAS1 OR1M1 TSC22D2 UNKL EEPD1 TACC3 UBE2L6 ART1 AAMDC NEU4 THOC1 ZNF711 TXK TRIML1
CD14 ZNF627 OVCA2 LTBP4 RAD51D OR8H1 RPS27L CFAP74 COLEC12 PARP10 C5orf46 CFL2 HAUS3 UGT3A1 GFOD2 NXNL2 SH2D1A KATNA1 GRN NID2 ZPLD1 POP7 APOC4 HDAC10 DNAH8
MAD2L1BP RPE65 IGHMBP2 ACKR5 RNASEH2B MAD2L1 CENATAC IL12RB2 CDH19 TRMT44 GNA12 PRDM6 TIRAP GASK1B SLC6A13 GLI2 MRPL44 RNASE9 BLZF1 IL18R1 TOMM40L RNF135 ZFYVE19 SEMA3F COMTD1
CAPRIN2 UGT1A4 SLC13A3 MMP10 ABCA1 UTP11 MUC5B SUPT5H EFNA2 KCTD18 SMIM1 NR1H3 TRIM68 CENPU RBM41 ALDH1A2 IFI16 GPR141 FGD4 RHBDL2 NUP160 CFAP119 PQBP1 SOCS4 KPNA4
SDHAF2 PPA2 SERPINB7 PPAT TERF2IP FCGRT SLC25A45 NRL C1QC FGF5 IL24 PDE3B GATAD2A ZNF174 KNL1 JMY PPIF ASB1 TBX19 HEPH NXT2 ACTRT3 COMMD1 FCMR PROS1
MEGF6 DCLRE1C ZFYVE26 GAL3ST4 ABCA6 ITGB7 VWF AP1G2 SYTL3 LRIG3 STMND1 FIGNL1 CLEC4M HIGD1C TXNDC16 OTUD6A RPP40 RPL37 CST8 KIRREL1 C8orf76 AQP8 SPATA46 TNFRSF18 CFAP20DC
BLOC1S4 LILRA5 IAPP PRKAG3 ZNF524 BTBD6 S100A1 MYF6 IRF7 RAB20 UBTD1 PRF1 SLAIN2 SEPTIN14 DRAXIN TMEM150B ZNF583 LYG1 TMEM64 SLC3A1 MLLT6 RHOH CFAP276 LY6G6D FAM89A
CHAT ZNF334 MGP MGAT4C ITM2A PCCA COL1A2 ZFP36 CTSF ZNF780B FOXR2 ANKRD16 PCDHGC4 LOXL4 ITK ABCC8 CEL TBATA TMEM82 LCN12 OR52I2 NEMP2 MET C4orf36 ANGPTL2
CRNKL1 TRNAU1AP GXYLT1 KIZ NMNAT1 RBPJL CCDC158 SLC6A12 CBLN2 CDC14B IL33R COXFA4L3 POLQ PHGDH FOXD1 CHST11 CSAD CLPSL2 C15orf61 PIGN SPARC SLC30A8 DKK1 GPC5 PTF1A
SPIC TLL1 MYOCD PDXP FITM1 GCM1 CNOT6 MAGEE2 FCRL1 DESI1 CCDC27 SPAG4 STOML3 RRP9 KRT79 ZNF567 CIC WDR44 TMEM232 ADGRE5 GJB6 UPP1 STX19 PARP3 GLYAT
LCN2 TGFB1 TAS2R42 SYAP1 STYXL2 SERPIND1 ZMAT1 AMN SCAF11 TKTL2 COL4A6 NR6A1 NTAN1 LRCOL1 CD3D LOC100129520 CCN5 FAM110C RAD9B IRX4 UGT1A1 BMP5 TNFRSF1A ZBTB6 NFKBIL1
WDR11 SLC27A3 NUDT17 GDF2 NMI MBD5 MCM5 MRGPRX1 F13B BTC GRXCR1 RBM48 NUP42 ACSM5 RBP2 ECM1 SNTG2 PPP1R21 FHL5 DTNA HPGD MOCS3 COPG1 CCR2 LIPM
OSER1 BMP2 CYTL1 PHF7 CDCA5 LRRC39 PLD4 PARP12 TNS3 ARMH3 VSIG2 TCF19 CES3 NEDD1 BCL2L15 COL1A1 MICB FBXO47 NEURL3 ADAM20 TMEM126B NADK2 ARHGAP30 KCTD19 GOLT1A
GAMT PIAS2 AIFM1 SPINT4 OXLD1 SYCP1 CHSY1 PAX5 WIPI1 DNLZ GK5 COPS7B ABCA9 TIFAB PARP14 REEP3 SLC25A53 UNC13C NKAIN3 ABO BST1 CMBL MPPED2 UVSSA AIRIM
UBXN2A CTRC ADAMTS7 NR1H4 SPECC1 PEX12 C16orf78 LRWD1 SPMIP5 PEAR1 SDR39U1 HES3 DUOXA2 LRMDA SDHAF3 LOC152586 PLCH1 ZNF692 GRK6 THBS2 C6orf118 LGSN SRGAP1 SP6 TMPRSS11D
BOLL PP2D1 YWHAZ SGK2 CPXM2 ENG PRSS58 HK3 ADGRF4 FAT4 SDR9C7 UBE4A KPLCE KCNU1 LIMS2 RAB39A CFH GPX5 ZNF317 CSHL1 TAF3 DHRS1 RWDD4 BRCA1 PSMB5
C1orf52 DCHS1 POU3F2 PCGF3 TRIM8 CIP2A PABPC4L ADGRD1 NYX CHRNA7 APOA2 GRAP ITGB2 TRIM71 HLA-DQA1 IL1R1 IDI1 HAS1 GATA4 ANKIB1 ELK4 PCYT1A PCDHGA4 VCL FLI1
SLC43A1 COL13A1 IER5L DDX4 WIPF1 RFC2 ACADVL GDPD1 C11orf97 GTPBP10 PRELID2 CFAP184 GRAMD2A FAM221A OR10S1 IKZF4 SIX1 LRRC56 LRRIQ3 NQO2 UPK1A TMEM140 KRT76 CD300A PAQR5
ARHGAP28 LRP4 ZSCAN29 ARR3 TEAD2 XAF1 RNASE12 HEPHL1 DESI2 RBAK ADCY10 JHY ETV2 B4GALT2 PGM5 TCHHL1 SLC26A11 VTN SCX BCL2 NIBAN2 RALGDS SDS OTOP3 HTR2C
VCAM1 DIAPH3 WDSUB1 CYB561A3 NDC80 STAT5A ZNF420 UBAC1 RASIP1 PASK CYP3A7 ARRDC3 LCP2 MMP8 RAB44 TNNI2 ERAS OR13A1 TTPA MRO UTP15 SPINT1 ZNRF2 SERPINH1 TKFC
ZFP41 PAX3 KIRREL3 CPA2 LY86 CXCR5 OR51F2 UBAP1 GPR146 PIP4P2 NFRKB AMPD1 RFT1 ZDHHC16 RAB21 CUL1 KCNMB2 TIFA TMEM221 CATSPERD NSF KHNYN F8 ARK2N CARD11
EFEMP1 RTL4 LAS1L BPGM ZNF605 BCLAF1 OR11A1 CCDC121 MRI1 MORC1 FAM47A SLC2A8 C7 ZNF496 PDGFB SAMD4A TAAR9 AZI2 ASF1A HAL MUM1 SPAM1 TGIF2 CNBD2 OR7A17
PCDHA6 RBM18 SMPDL3B NINJ2 ZBTB12 UACA GZMK CHP2 ITGA11 APBB1IP GPX8 CBY1 SYNGR4 ZC4H2 CTSC GSTM4 CAD VEGFA SLC19A1 MMP21 MYO1F BTNL2 ZMIZ1 GLOD4 OR3A3
MZT1 SLCO2A1 CCN1 PLEK2 PIDD1 PIERCE2 AHNAK TMEM91 PLAT GIGYF2 TRMT10B GJA5 C8orf74 CHST6 ANKRD23 ICOS CD36 TBXA2R SLC16A12 HPSE MPV17L2 MYO3B NHLRC2 PNMA3 MEX3A
BFSP1 JMJD6 ZNF354C DOCK5 NIPAL1 LBR THTPA CTSE KLF2 CLDN17 GNG5 NEK2 NUPR2 MAD2L2 PCDHGA6 GANAB SMURF2 CNTNAP1 CES4A RASSF7 CREB5 SMC4 ACBD6 CCDC14 SIX3
PHF10 RAD54L2 WNT9A SH3TC2 CUL2 STIL BDH2 COX10 SLC35D3 EFCAB9 C1orf162 SKAP1 TAAR2 CPA4 TREM1 UTP4 DENND1C CYSRT1 CYTH4 NEK4 RPS19 PCED1B GJB2 AP2M1 TMEM267
GRTP1 YEATS2 MTG2 CA3 ANKRD26 CAVIN1 ATF7IP2 TUBA1B SSTR3 CIAO2A MYOC PNN SLC10A6 EGFL7 CTR9 C2CD3 MRRF RLIG1 ZBTB49 PLXDC2 CAVIN4 ZFHX3 ZNF778 FREY1 PRRG4
POLD1 FNDC8 RSL24D1 FAP ALOX12 PRG2 IL10RA SAP18 TSPO2 GSTM5 GFPT2 SERP1 TREX2 TUBGCP4 SPATA19 ACSF3 GLP2R OR5I1 SUZ12 FBXW9 PLCZ1 B3GNT8 PTPN21 CDK2AP2 CREB1
LARP7 C1orf56 PRR9 SUCLG2 S100A5 SLC25A20 TRAPPC6A JRKL RALBP1 ALDH7A1 SMOC1 AEBP1 CFAP53 TCIM ANKRD9 NRARP TSGA10IP PCID2 KANK3 ANKLE1 MED1 IL10 TMEM174 TSC1 RGMB
ING4 IGF2 SMG7 LRP5 FPR2 VAX2 INTS14 LYSET GARIN1B VSIG8 POLE2 TRIM6-TRIM34 LIMA1 TEX13A NEUROD6 ZBTB37 CCDC159 APBA1 FBXO24 OR10P1 NIFK TSPYL4 PGF CCR1 XPA
MAPT KRT8 ACER2 FBXL9P AMDHD1 LAT MOS IRX3 ACOT8 MYO1C RWDD2A FBXO43 LPCAT3 LMNB1 MYCL UBL4B FRMD6 TDRD5 PDZD7 GAB3 PIGW PJVK CYP4F22 PRXL2C CMTM2
CCL19 SCARF1 HORMAD1 IFI35 B3GNT4 DNAJC18 ARHGEF6 RAD9A WDR38 SAMM50 SLC9A4 SLC27A5 ITIH2 BMAL2 CPED1 KLB PTHLH C10orf53 ACTL9 SLC16A11 OR13D1 PLAG1 TSPAN8 CHRNE TRAM1
TOX FAAP24 SEC14L3 OLIG1 RPL12 PRKX SCRG1 NINL MAB21L4 MTR POLR2C CPSF2 METAP2 LAMP2 SOAT1 C5 ZNF282 CDK1 FGF12 TEX12 MTM1 CRELD2 SLC22A25 LEPR GCM2
ELOA ADAD2 NUP88 OPALIN ATP13A5 RASL12 ZNF518B SOAT2 MGAT3 TESPA1 AMIGO3 TMEM61 CLU SLC2A1 MXRA8 DNAJC19 TMEM171 CSRP1 TATDN2 TK1 ZNF367 CCDC51 EIF2B3 GPR151 RUNX1T1
IL38 RPS14 ABCC1 TSPAN2 PTGDS EVI2A RPL24 AK1 KIAA0825 FAM161B DUS2 ECI1 PCDHGB3 NUP85 PSMD6 TMEM101 CLDN18 NRN1L GOLPH3L SLC12A5 SPIDR TMEM208 ABCA12 THRAP3 RINT1
L3MBTL1 KRTCAP3 ANKEF1 FAM167B TRIM7 ARPC5L CEP250 MYLK4 TINAGL1 CCP110 RNASE11 ERMAP BAIAP2L1 ERH NCF4 FKBP7 OCRL OR7C2 KCTD13 TM4SF4 KIF4A CLVS2 P3H2 ASPN NIPA2
MORC4 ERICH1 ATP5MC1 CD200R1 C11orf24

Low expression (612):
OR4N5, SSU72, MATCAP1, MIER3, PLSCR4, LRRC8D, MRPS23, GUCY1B1, VHL, ACVR1, TMED3, NDUFA7, TMEM273, DRAM1, CAPN3, DLGAP5, LGR5, UTP25, PSMD13, EBPL, PARP4, CEP55, TLX2, MRPS25, MSH4,
TIGD3, FAM117A, RABGAP1L, RBKS, GIMAP4, RAPSN, ACTBL2, ARMCX5, SH3PXD2A, TMEM204, EIF2S1, PRAP1, CYB561D2, SYK, CTBS, ENTPD5, RIPK3, DEPDC7, C16orf86, FSD2, H1-2, DNAH6, OSM, FAM170A, ZNF799,
AMER3, PPP1R2, MOSPD2, MORN1, HOXA2, ASB14, SLC10A1, SRL, SRD5A3, ATOH8, CCDC97, IL36A, RETREG1, IRF8, SAXO1, CMPK1, ADAT2, FILIP1, THADA, BABAM2, TEX261, KRTCAP2, CCDC185, NHLH1, WDPCP,
TMEM209, XIRP2, TMEM121, CAPSL, RIIAD1, NOTUM, NCOR1, COLEC10, STK3, FREM1, CCDC122, HOXB1, OR51I1, HMBS, SPMAP2, KRT14, LMF1, HMGXB3, CASC3, RB1CC1, ETFDH, DUSP9, FDXR, ANKRD61, METTL5,
MCTS1, PATL2, NSUN6, MIER2, ZNF628, APOM, PRLHR, OBSCN, DDX47, ONECUT2, CRYBG2, NFAM1, LEMD3, SLC24A5, TCFL5, NAGK, SPECC1L, RGS20, AARSD1, DNAL1, DNHD1, THNSL2, LIMD1, C20orf96, C10orf90,
RPL35, LMLN, RIDA, ITFG2, AAR2, B3GAT3, OR1S1, PROK2, BRCA2, GPRIN2, RALA, GNS, ASIC5, GPR6, COL20A1, METTL9, VEPH1, LENEP, PDCD6, ADAMTS6, CABLES1, PLAAT5, RIOX2, GHRH, CYP2U1,
NR2C2AP, MED12, AP1AR, TRARG1, BIRC5, PIGF, IFT140, LY6G6C, ZNF560, NPY2R, DDX21, ZNF146, FABP3, ADAMTS18, SNRPB2, USO1, ATAD2B, TONSL, USP53, PRPF18, SRR, DPH7, KRT84, QTGAL, FOXN4,
C1orf74, ANAPC13, TMEM114, DNAH9, FASTKD2, DERL3, PURG, BCKDK, APEX2, SMIM5, ZNF260, FHAD1, LSM3, PXYLP1, SMG8, MALSU1, ZDHHC1, CYP24A1, MED10, BBS5, TMEM247, BARX2, AADACL4, PCBD2, MGAM,
GALC, GPR180, C22orf23, TADA2B, RPS17, DNAJB7, XKR5, UTP14A, POLR2A, KRT17, TPH1, PCDHB5, RNF38, MTO1, NT5DC1, PRKAB1, PTGS2, APOBR, BMPR1B, LRRC30, PAK1IP1, PYROXD2, DND1, CCDC178, TOP3A,
EPS8L1, CDC14A, GINS1, LPCAT1, TTC9C, SLC17A2, NRG4, GNG10, AASS, PRSS50, EME1, CLN6, SPRR1A, ADAMTS17, SMIM23, MIEN1, EXOC7, REC114, ARL6, ZC3H8, KLHL15, OTULINL, POPDC2, APLF, PCSK5,
RPP25L, AAAS, TRIM27, METTL23, UCK1, BRIP1, SMARCA4, TEFM, KNOP1, CIMIP5, TMC4, DMBX1, UBE2Q2, INTS12, FKBP11, KCNQ5, CRX, PPCDC, ART4, MREG, PLA2G2F, GALNT2, TMTC1, MFSD11, CEP295NL,
SCN7A, TRPM5, GPHA2, CFTR, IFT27, TOR2A, EMC6, LSM1, CFAP58, ARID3A, KLKB1, CHRNB1, DNAJC3, ZNF3, MRPL9, TRIM24, DACH2, PYCR2, LIN52, ENY2, DUSP14, CCDC57, ABHD12B, CXCL16, BEAN1,
GOLGB1, TEX35, RPL30, TCTN2, USP43, MORN3, HSD17B10, CC2D1B, LIN7C, ZNF511, MGARP, OSTM1, SNRPD3, MSH5, BRAP, DNAJB4, RD3, CDCA7, WNT7A, ROCK1, PRSS35, ACTL6A, CRYBA2, LOC100130301, AJUBA,
HMCN1, CDKL1, CIMAP1C, UBE2U, CPNE3, MISO1, EIF2A, TRUB1, FAM81B, SMYD1, ATG7, CLK2, PPP1R15B, STX11, SYNC, HOXB3, RC3H1, RANBP6, PRSS27, SLFNL1, NPC1L1, XRRA1, TECPR2, SLC5A9, GCNT1,
SLC61A1, CCDC180, NOPCHAP1, ASB9, LSM10, WNT16, NANOG, FZD7, P2RY6, RALGPS1, TBC1D10C, RPA2, CSPP1, H2AC15, NCF2, TM7SF2, MYCT1, CYTH1, SELP, HDAC4, DYDC1, HYPK, NUCB2, BDP1, RNF186,
CKAP2L, IPO5, IL6, PTPN1, GSTM2, TPGS1, COL9A1, ODAD3, BATF2, LOC728763, DTWD2, LRRC46, TMEM255B, NFKBID, LCOR, ALKBH1, SNX31, SLC25A31, CCDC32, HSD3B2, RAB4B, SENP5, SLC22A16, MARS2, SRBD1,
RRM2, SPRTN, ACP1, CCDC71L, GALNT4, SLC33A1, SIRT4, L3HYPDH, APOO, CELA2A, CPA5, PARPBP, STK11IP, FRRS1L, KCNMB4, FOXJ3, VMA22, MYBL2, NAB2, EDEM1, ME2, PGAP3, GJA3, MNX1, PHYKPL,
TMC3, ING3, MAOA, INHBE, CCL17, ALDH1A3, RBBP9, PRRX1, MED23, RNF19B, DNAJA4, PCLAF, TNFRSF10A, CHRNA2, PLEKHM1, DDX18, ASF1B, STX3, TNN, SPATA31G1, CCNL1, DNAAF19, RYR3, EEF1E1, TAS2R41,
VCPKMT, MAP9, NMT2, CTDP1, LRRC14, CEP20, ZNF579, TMEM80, PAICS, LRRC73, AASDH, PSEN2, GNAI3, HACL1, TCP11L1, EIF2B4, RALB, UFL1, HOXB13, PIWIL2, IBSP, AMBRA1, CEPT1, SNX13, MTIF3,
PRDM4, IRGC, COPS7A, SPRY2, AICDA, MTRFR, PIERCE1, SLC31A1, FCN1, USP16, ALPK2, DGUOK, BTBD1, COPZ1, TBC1D19, UBQLN2, HEY1, RBM11, F7, FAM53C, CHMP3, LIPN, BTAF1, TP63, LYPD3,
TRMT11, ELMOD2, S100A13, S100G, ANKRD39, PCDHB1, CPNE2, FANK1, ARK2C, MFSD12, MORC2, PGLYRP3, MXD3, PREX1, TTC27, IFT81, CXXC4, TMEM54, RHBDD1, TRAF1, RIBC2, SULT1C2, BTG1, RNF121, PCDH8,
CNGA2, SHPK, ZNF879, TGM5, SMU1, PRKAR2A, NAPA, CENPN, CEP89, TMCO6, CAND2, PYY, TAPT1, MAGEB16, TRIM39, CPVL, POLR1D, GALNT7, MIA, OR4K1, UQCR10, STAT4, LAX1, NRM, CEP57L1,
JUNB, NR0B2, CS, TSPAN15, PHOX2A, DDAH2, DHRS7, NEU1, PHF8, SEC11A, SDF2L1, IGLON5, CASP8, WLS, DNAAF5, FAM184A, RAVER1, DNAJC1, PRDX2, PLXNA2, PLA2G4F, GYG1, ZMYM2, AARD, CREB3,
POT1, ROR1, ENGASE, WDR74, INHBA, LMCD1, FNDC5, MSH6, TMEM117, MR1, YEATS4, MOGS, BRME1, CASK, SLC35D2, GPR61, ABCA4, ADAMTS10, PLEKHA3, COG4, SYT5, MYRIP, STAB2, ATG16L1, WDR4,
LGALS12, WSCD2, OR1D2, XRN1, PEMT, BBOX1, NIT1, PCYT1B, DYNLT4, CXCR1, SERTAD2, PSMB2

Set: superficial stratum of m1AL
